Organism: Saccharomyces cerevisiae
Source: YeastCyc, ConsensusPathDB

Genes (9):
- ADH1 (alcohol dehydrogenase ADH1)
- ADH2 (alcohol dehydrogenase ADH2)
- ADH3 (alcohol dehydrogenase ADH3)
- ADH4 (alcohol dehydrogenase ADH4)
- ADH5 (alcohol dehydrogenase ADH5)
- BAT1 (branched-chain-amino-acid transaminase BAT1)
- BAT2 (branched-chain-amino-acid transaminase BAT2)
- SFA1 (bifunctional alcohol dehydrogenase/S-(hydroxymethyl)glutathione dehydrogenase)
- THI3 (branched-chain-2-oxoacid decarboxylase THI3)

Pathway: leucine degradation
